# regulation of lipoprotein metabolic process

Organism: Homo sapiens
Source: Harmonizome dataset GO Biological Process Annotations 2015
Set type: biological process

Any process that modulates the frequency, rate or extent of the chemical reactions and pathways involving lipoproteins, any conjugated, water-soluble protein in which the nonprotein group consists of a lipid or lipids. (Gene Ontology, GO_0050746)

Genes (10):
ITGAV, ITGB3, SVIP, APOM, APOD, HHATL, PON1, ANGPTL8, LEP, LIPG

Link: http://amigo.geneontology.org/amigo/term/GO:0050746
